Organism: Pseudomonas aeruginosa PAO1
Source: Gene Ontology annotations
Aspect: biological process
Evidence codes: IBA biological aspect of ancestor; IEA electronic annotation

Genes annotated directly (2):
- pheS (phenylalanine--tRNA ligase subunit alpha): involved in, IEA; IBA
- pheT (phenylalanine--tRNA ligase subunit beta): involved in, IEA; IBA

GO term: phenylalanyl-tRNA aminoacylation
The process of coupling phenylalanine to phenylalanyl-tRNA, catalyzed by phenylalanyl-tRNA synthetase. The phenylalanyl-tRNA synthetase is a class-II synthetase. However, unlike other class II enzymes, The activated amino acid is transferred to the 2'-OH group of a phenylalanine-accepting tRNA. The 2'-O-aminoacyl-tRNA will ultimately migrate to the 3' position via transesterification.
Identifier: GO:0006432
Parent terms: is a tRNA aminoacylation for protein translation
